Transcription factor: FOXF1 (forkhead box F1)
Species: Homo sapiens
Database: TFLink, small- and large-scale evidence

Targets (8):
ASB7, CDH1, FZR1, GH2, GNAS, KIF6, PDE8A, RPL4
